Wnt signaling pathway involved in digestive tract morphogenesis (GO:0044333)
Caenorhabditis elegans, WormEnrichr library Coexpression Predicted GO Biological Process 2018

Set type: genes predicted for the term from their co-expression with genes already linked to it

Genes (46):
ani-1, cam-1, ced-4, cyk-4, ergo-1, gld-3, glp-1, gon-4, hcp-6, hsr-9, hst-6, icp-1, isw-1, lag-1, lat-1, lex-1, lin-35, mbk-2, mcm-7, meg-1, meg-2, meg-3, mes-1, mes-4, mex-6,
mig-5, mtm-3, noca-1, npp-10, orc-1, patr-1, plk-1, rcor-1, rnr-1, scc-1, spd-2, spn-4, srgp-1, sur-2, tam-1, tlk-1, ubq-1, unc-71, vab-1, zen-4, zif-1
